negative regulation of peptidase activity (GO:0010466)
Drosophila melanogaster, FlyEnrichr library GO Biological Process 2018

Set type: genes annotated to a Gene Ontology biological process

Genes (34):
- Spn77Bc (Serpin 77Bc)
- Spn28Dc (Serpin 28Dc)
- Reck (Reversion-inducing-cysteine-rich protein with kazal motifs)
- CG42486 (uncharacterized protein)
- Spn77Ba (Serpin 77Ba)
- Spn77Bb (Serpin 77Bb)
- CG43366 (uncharacterized protein)
- Spn42Da (Serpin 42Da)
- Spn88Eb (Serpin 88Eb)
- Spn28Db (Serpin 28Db)
- Spn43Ab (Serpin 43Ab)
- Spn42Dd (Serpin 42Dd)
- Spn53F (Serpin 53F)
- Spn28Da (Serpin 28Da)
- Acp76A (Accessory gland protein 76A)
- Spn55B (Serpin 55B)
- Spn47C (Serpin 47C)
- Spn38F (Serpin 38F)
- Spn75F (Serpin 75F)
- Spn85F (Serpin 85F)
- CG44008 (uncharacterized protein)
- Spn43Ad (Serpin 43Ad)
- Timp (Tissue inhibitor of metalloproteases)
- Spn42De (Serpin 42De)
- Spn28F (Serpin 28F)
- Spn100A (Serpin 100A)
- Spn27A (Serpin 27A)
- nec (necrotic)
- Spn42Dc (Serpin 42Dc)
- Spn28B (Serpin 28B)
- Spn43Aa (Serpin 43Aa)
- Spn42Db (Serpin 42Db)
- Spn31A (Serpin 31A)
- Spn88Ea (Serpin 88Ea)
